Set: Ovarian low malignant potential tumor
Species: Homo sapiens
Database: Enrichr library Rare Diseases AutoRIF ARCHS4 Predictions
Set type: genes associated with a disease
Resource: https://amp.pharm.mssm.edu/geneshot/

Genes (200):
ABCC1, ABCD1, ACIN1, ACTN4, ADAM15, ADIPOR2, AKT1, AKT1S1, ALDH4A1, ANAPC2, ANKRD52, ANO6, ANXA11, APH1A, APLP2, ARHGEF11, ARHGEF16, ASGR2, ASL, ATXN2L, B4GALT5, BAG6, BCL3, BLTP2, C2,
C3, C4A, CALR, CANT1, CAPN1, CAPNS1, CEBPB, CERS2, CFB, CHMP4B, CHPF2, CLPTM1, CLUH, CNOT1, CNOT12, CORO1B, CTDSP1, CTNNA1, CTNND1, CTSZ, CYFIP1, DNM2, EIF3B, EIF4G1, ELF4,
EPHX1, EPS8L2, ERF, ERGIC1, F11R, F2, FAM120A, FBRS, FLII, FLNB, FOSL2, FURIN, GAA, GAK, GANAB, GATAD2A, GCN1, GNB2, GRINA, GRN, H6PD, HDGF, HDLBP, HNRNPUL1, IER3,
IGF2R, IL13RA1, INF2, INPPL1, INTS1, IRAK1, ISY1-RAB43, ITPKC, KDM5C, KHNYN, KIAA2013, KLF16, LAMP1, LASP1, LGALS3BP, LMNA, LRP10, LRP5, LRRC59, LSR, MAN2B1, MAPKAPK2, MGAT1, MGAT4B, MINK1,
MLEC, MOGS, MOV10, MVP, MYH9, MYO1C, MYO1E, MYO9B, NACC1, NAGLU, NDST1, NECTIN2, NFKB2, NHSL3, NIBAN2, NOMO1, NOP9, NPLOC4, NUCB1, OGFR, OSGIN1, P4HB, PACSIN2, PAH, PCK2,
PCNX3, PCYT2, PDIA3, PDIA4, PHRF1, PI4K2B, PIEZO1, PLCB3, PLXNB2, POR, PPIF, PPP6R1, PRKCSH, PROC, PRRC2A, PTBP1, RAB1B, RAB20, RAB35, RAB5C, RNPEP, RPN1, RRBP1, RXRA, SBNO2,
SCAF1, SDC4, SDF4, SEC16A, SEC61A1, SELENOP, SEPTIN9, SERINC2, SERPINF2, SLC12A4, SLC12A7, SLC16A3, SLC38A10, SLC39A14, SLC39A7, SLC4A2, SMARCD2, SMG5, SNX33, SPSB1, SRC, STEAP3, SUPT6H, SURF4, SZRD1,
TAOK2, TBC1D2B, TFE3, TGOLN2, TICAM1, TJP2, TM9SF4, TMBIM1, TMEM127, TMEM214, TMEM63B, TNIP1, TOM1, TPD52L2, TRAF7, TRIM25, TRIP10, U2AF2, UBE2Z, UNC93B1, UPF1, WDR1, WDR81, ZC3H12A, ZDHHC5
